Set: amediated
Species: Homo sapiens
Database: Harmonizome dataset GeneRIF Biological Term Annotations
Set type: biological term
Association: gene-biological term associations from literature-supported statements describing functions of genes
Measurement: association by literature curation

Genes (36):
- APOBEC3G (apolipoprotein B mRNA editing enzyme catalytic subunit 3G)
- AURKA (aurora kinase A)
- CASP3 (caspase 3)
- CD163 (CD163 molecule)
- CSK (C-terminal Src kinase)
- EGFR (epidermal growth factor receptor)
- ERBB2 (erb-b2 receptor tyrosine kinase 2)
- ERBB3 (erb-b2 receptor tyrosine kinase 3)
- EZR (ezrin)
- FGF2 (fibroblast growth factor 2)
- FRY (FRY microtubule binding protein)
- GZMA (granzyme A)
- HSPA1A (heat shock protein family A (Hsp70) member 1A)
- HSPA1B (heat shock protein family A (Hsp70) member 1B)
- IFNG (interferon gamma)
- INHBA (inhibin subunit beta A)
- ITPR1 (inositol 1,4,5-trisphosphate receptor type 1)
- KIF2C (kinesin family member 2C)
- MAPK1 (mitogen-activated protein kinase 1)
- MAPK11 (mitogen-activated protein kinase 11)
- MAPK3 (mitogen-activated protein kinase 3)
- MTUS2 (microtubule associated scaffold protein 2)
- NDUFS4 (NADH:ubiquinone oxidoreductase subunit S4)
- NFE2 (nuclear factor, erythroid 2)
- NPC2 (NPC intracellular cholesterol transporter 2)
- NRG1 (neuregulin 1)
- PDE4D (phosphodiesterase 4D)
- PLK1 (polo like kinase 1)
- PRKACA (protein kinase cAMP-activated catalytic subunit alpha)
- PRKAR1A (protein kinase cAMP-dependent type I regulatory subunit alpha)
- SLC38A4 (solute carrier family 38 member 4)
- SLC5A1 (solute carrier family 5 member 1)
- SRD5A1 (steroid 5 alpha-reductase 1)
- TNF (tumor necrosis factor)
- TREX1 (three prime repair exonuclease 1)
- TRPC6 (transient receptor potential cation channel subfamily C member 6)
